Nevus Pigmented
Homo sapiens, miEAA, miRWalk Diseases mature

microRNAs (2):
- hsa-let-7b-5p
- hsa-let-7b-3p
